Ephrin type-A receptor 8 (EPHA8)
Therapeutic Target Database, literature-reported target

Gene: EPHA8
Synonyms: hEK3; Tyrosine-protein kinase receptor EEK; KIAA1459; EPH-like kinase 3; EPH- and ELK-related kinase; EK3; EEK
Class: Kinase
EC number: EC 2.7.10.1
Function: The signaling pathway downstream of the receptor is referred to as forward signaling while the signaling pathway downstream of the ephrin ligand is referred to as reverse signaling. The GPI-anchored ephrin-A EFNA2, EFNA3, and EFNA5 are able to activate EPHA8 through phosphorylation. With EFNA5 may regulate integrin-mediated cell adhesion and migration on fibronectin substrate but also neurite outgrowth. During development of the nervous system plays also a role in axon guidance. Downstream effectors of the EPHA8 signaling pathway include FYN which promotes cell adhesion upon activation by EPHA8 and the MAP kinases in the stimulation of neurite outgrowth. Receptor tyrosine kinase which binds promiscuously GPI-anchored ephrin-A family ligands residing on adjacent cells, leading to contact-dependent bidirectional signaling into neighboring cells.

Drugs by highest clinical status
Investigative: PMID19788238C66 (inhibitor); PMID23489211C20 (inhibitor)
